Triceps aplasia
Homo sapiens, Human Phenotype Ontology gene annotations

Absence of the triceps muscle.

Identifier: HP:0009785
Synonyms: Absent triceps
Parent terms: is a Aplasia/Hypoplasia of the triceps; is a Aplasia of the musculature

Genes with this phenotype in their diseases (1):
- LMX1B (LIM homeobox transcription factor 1 beta): nail-patella syndrome (OMIM:161200)
